# amyloid-beta formation

Organism: Rattus norvegicus
Source: Gene Ontology annotations
Aspect: biological process
Evidence codes: IBA biological aspect of ancestor; IEA electronic annotation; IMP mutant phenotype; ISO sequence orthology; ISS sequence or structural similarity

The generation of amyloid-beta by cleavage of the amyloid precursor protein (APP).

Genes annotated directly (11):
- Abca7 (ATP binding cassette subfamily A member 7): involved in, ISS; IEA; ISO
- Adam10 (ADAM metallopeptidase domain 10): involved in, IMP PMID:17301176
- Aph1a (aph-1A gamma-secretase subunit): involved in, ISO
- Aph1b (aph-1 homolog B, gamma secretase subunit): acts upstream of or within, ISO | involved in, ISO
- Apoa1 (apolipoprotein A1): involved in, ISO
- Bace1 (beta-secretase 1): involved in, IEA; ISO
- Ca14 (carbonic anhydrase 14): involved in, IBA
- Ncstn (nicastrin): acts upstream of or within, ISO | involved in, ISS; IEA; ISO
- Psen1 (presenilin 1): acts upstream of or within, ISO | involved in, ISS; IBA; IEA; ISO
- Psen2 (presenilin 2): involved in, ISS; IBA; IEA; ISO
- Psenen (presenilin enhancer gamma secretase subunit): involved in, ISS; IEA; ISO

Identifier: GO:0034205
Synonyms: beta-amyloid formation; beta-amyloid polypeptide formation from amyloid precursor protein; beta-amyloid polypeptide formation from APP
Parent terms: is a amyloid precursor protein catabolic process; is a amyloid-beta metabolic process
